Organism: Danio rerio
Source: Gene Ontology annotations
Aspect: biological process
Evidence codes: IBA biological aspect of ancestor; IEA electronic annotation; ISS sequence or structural similarity

Genes annotated directly (3):
- tmem175 (transmembrane protein 175): involved in, ISS
- rab34b (RAB34, member RAS oncogene family b): involved in, IBA
- pikfyve (phosphoinositide kinase, FYVE finger containing): involved in, IEA

GO term: phagosome-lysosome fusion
The creation of a phagolysosome from a phagosome and a lysosome.
Identifier: GO:0090385
Parent terms: is a vesicle fusion; part of phagolysosome assembly
